# metal resistance: decreased (potassium(1+))

Organism: Saccharomyces cerevisiae S288C
Source: Saccharomyces Genome Database phenotype annotations

Genes whose perturbation gives this phenotype (1):
- ENA1 (Na(+)/Li(+)-exporting P-type ATPase ENA1): null, classical genetics PMID:16879429

Parent terms: is a metal resistance: decreased
